SMC5
Homo sapiens, Harmonizome dataset Pathway Commons Protein-Protein Interactions

structural maintenance of chromosomes 5.  (NCBI Entrez Gene Database, 23137)

Link: http://www.ncbi.nlm.nih.gov/gene/23137
Set type: interacting protein
Association: protein-protein associations from low-throughput or high-throughput protein-protein interaction data
Measurement: association by data aggregation

Genes (17):
SMC6, UBC, NSMCE3, NRF1, TUFT1, YWHAZ, SMN2, NSMCE2, SUMO1, SUMO2, SGTA, RABL2A, TK1, RAD18, NSMCE4A, ASF1B, NSMCE1
